Salmonella enterica subsp. enterica serovar Enteritidis: curated Gene Ontology annotations
Source: UniProt-GOA
Evidence codes: IDA direct assay; IMP mutant phenotype

periplasmic space (cellular component, GO:0042597)
- csgC (Curli assembly protein CsgC): located in, IDA PMID:17379722

pilus (cellular component, GO:0009289)
- csgB (Minor curlin subunit): located in, IDA PMID:17379722
- csgA (Major curlin subunit): located in, IDA PMID:17379722

acetyl-CoA metabolic process (biological process, GO:0006084)
- Q9R381 (Aminoglycoside N(6')-acetyltransferase type 1): involved in, IDA PMID:15123251; involved in, IDA PMID:18095712

pilus assembly (biological process, GO:0009297)
- csgC: involved in, IMP PMID:17379722

response to antibiotic (biological process, GO:0046677)
- Q9R381: involved in, IDA PMID:10542165

aminoglycoside 6'-N-acetyltransferase activity (molecular function, GO:0047663)
- Q9R381: enables, IDA PMID:10542165; enables, IDA PMID:15123251; enables, IDA PMID:18095712

protein homodimerization activity (molecular function, GO:0042803)
- Q9R381: enables, IDA PMID:15123251
